Organism: Schizosaccharomyces pombe
Source: PomBase single-locus phenotype annotations

Genes whose perturbation gives this phenotype (10):
- alp21 (tubulin-specific chaperone cofactor E): alp21+ (wild_type, Overexpression, microscopy) PMID:10341216
- end4 (clathrin adaptor End4): end4delta (deletion, microscopy) PMID:15827087
- wat1 (TOR complex subunit Wat1): wat1-1 (amino_acid_mutation, Not assayed or wild type, microscopy) PMID:9108274
- alp7 (kinetochore-associated protein Alp7): alp7-4A (amino_acid_mutation, Not assayed or wild type, Western blot assay) PMID:23770679
- arf6 (ADP-ribosylation factor-like protein Arf6): arf6delta (deletion, microscopy) PMID:18060866
- rqc2 (ribosome quality control complex subunit Rqc2): rqc2delta (deletion, microscopy) PMID:24928430
- syt22 (guanyl-nucleotide exchange factor): syt22delta (deletion, microscopy) PMID:19431238
- tea4 (tip elongation aberrant protein Tea4): tea4delta (deletion, microscopy) PMID:15809031
- atb2 (tubulin alpha 2): atb2-983 (amino_acid_mutation, Not assayed or wild type, cell growth assay) PMID:16394105
- klp5 (kinesin-8 family plus-end directed microtubule motor Klp5): klp5delta (deletion, microscopy) PMID:18799626; klp6N/klp5C (fusion_or_chimera, Not assayed or wild type, microscopy) PMID:18799626

Further genes annotated to more specific terms (5):
- tea2 (kinesin family plus-end directed microtubule motor Tea2)
- peg1 (CLASP family microtubule-associated protein)
- for3 (formin For3)
- amo1 (nuclear rim protein Amo1)
- klp6 (kinesin-8 family plus-end directed microtubule motor Klp6)

Phenotype: normal microtubule cytoskeleton organization during vegetative growth
A cellular process phenotype observed in the vegetative growth phase of the life cycle in which microtubule cytoskeleton organization is normal (i.e. indistinguishable from wild type). Microtubule cytoskeleton organization is the assembly, arrangement of constituent parts, or disassembly of cytoskeletal structures comprising microtubules and their associated proteins.
Identifier: FYPO:0000899
Synonyms: normal microtubule cytoskeleton organisation during vegetative growth; normal microtubule dynamics during vegetative growth
Parent terms: is a normal cellular process during vegetative growth
Child terms with annotated genes: normal rate of microtubule depolymerization during vegetative growth (3); normal rate of microtubule polymerization during vegetative growth (4)
